# PD119233

Organism: Homo sapiens
Source: Probes & Drugs

Targets (4):
- UTS2R (urotensin 2 receptor): biochemical pActivity 8.22; cellular pActivity 8.0
- CYP2D6 (cytochrome P450 family 2 subfamily D member 6 (gene/pseudogene)): biochemical pActivity 6.1
- OPRK1 (opioid receptor kappa 1): biochemical pActivity 5.2
- CYP3A4 (cytochrome P450 family 3 subfamily A member 4): biochemical pActivity 5.85
